MP_ABNORMAL_HEPATOCYTE_RESPIRATION
Mus musculus, MSigDB 2026.2.Mm, Mammalian Phenotype Ontology

anomaly in liver cells in the enzymatic release of energy from organic compounds (especially carbohydrates and fats) which either requires oxygen (aerobic respiration) or does not (anaerobic respiration)

Exact source: MP:0014905

Members (20):
Aldh2, Bcs1l, Cluh, Cox14, Dguok, Hacd2, Hint2, Lmna, Mrps12, Mrps34, mt-Nd6, Pdss2, Pink1, Pon3, Sat1, Slc16a13, Slc25a47, Sod2, Them5, Uqcrfs1
